Sphaerobacter thermophilus DSM 20745: curated Gene Ontology annotations
Source: UniProt-GOA
Evidence codes: EXP inferred from experiment

queuosine nucleosidase activity (molecular function, GO:0106432)
- qng1 (Queuosine 5'-phosphate N-glycosylase/hydrolase): enables, EXP PMID:36610787
